eukaryotic translation initiation factor 2alpha kinase activity
Drosophila melanogaster, Gene Ontology annotations

Catalysis of the reaction: ATP + [eukaryotic translation initiation factor 2 alpha subunit] = ADP + [eukaryotic translation initiation factor 2 alpha subunit] phosphate.

Identifier: GO:0004694
Parent terms: is a protein serine/threonine kinase activity
Aspect: molecular function
Evidence codes: IBA biological aspect of ancestor; IDA direct assay; IEA electronic annotation; IMP mutant phenotype

Genes annotated directly (2):
- Gcn2 (Gcn2): enables, IDA PMID:9139706; IDA PMID:9649537; IEA; IBA
- PEK (pancreatic eIF-2alpha kinase): enables, IDA (has input FB:FBgn0290109) PMID:12605680; IMP (has input FB:FBgn0290109) PMID:37543696; IMP (has input FB:FBgn0290109) PMID:38408084; IBA
